GO term: regulation of ubiquinone biosynthetic process
Species: Mus musculus
Database: Gene Ontology annotations
Description: Any process that modulates the frequency, rate or extent of ubiquinone biosynthesis. Ubiquinone biosynthesis consists of the chemical reactions and pathways resulting in the formation of ubiquinone, a lipid-soluble electron-transporting coenzyme.
Identifier: GO:0010795
Parent terms: is a regulation of ketone biosynthetic process
Regulates: regulates ubiquinone biosynthetic process
Child terms with annotated genes: positive regulation of ubiquinone biosynthetic process (1)
Aspect: biological process
Evidence codes: IBA biological aspect of ancestor; IDA direct assay; ISO sequence orthology

Genes annotated directly (2):
- Adck2 (aarF domain containing kinase 2): involved in, IDA (occurs in skeletal musculature) PMID:31480808; ISO
- Pptc7 (PTC7 protein phosphatase homolog): involved in, IBA
